alopecia
Homo sapiens, Harmonizome dataset GWASdb SNP-Phenotype Associations

A hypotrichosis that is characterized by a loss of hair from the head or body. (Human Disease Ontology, DOID_987)

Link: http://jjwanglab.org/gwasdb/gwasdb2/gwasdb2/go_trait/HP:0001596
Set type: phenotype
Association: gene-phenotype associations by manual GWAS curation
Measurement: genetic association by data aggregation from genome-wide association and other genetic association studies

Genes (56):
AR, EDA2R, OPHN1, HEPH, HDAC9, CIROZ, SPPL2C, SLC14A2, MAPT, MAPT-AS1, KANSL1, CRHR1, IL2RA, ZNF407, TSBP1, MBNL2, SERPINB8, ST3GAL1, ALAD, ACAP2, PHLDB2, ZBTB16, ITSN2, EPB41L4A, TMEM215,
SGK1, THRB, SLC16A12, LGALS14, LOC100288310, MALRD1, STX17, ITK, ST8SIA5, NTM, APOLD1, ST3GAL3, CPVL, MICA, MUCL3, IQSEC3, ZNF217, OPCML, ALPK1, BTNL2, EHMT2, ACOX1, STARD13, UNC5C, THSD4,
DCBLD1, FNDC3B, AFG2A, CSMD1, ZNF677, UBE2E2
